negative regulation of mitotic DNA replication initiation
Macaca mulatta, Gene Ontology annotations

Any process that stops, prevents or reduces the frequency, rate or extent of DNA replication initiation involved in mitotic DNA replication.

Identifier: GO:1903467
Synonyms: down regulation of DNA replication initiation involved in mitotic cell cycle DNA replication; down regulation of DNA replication initiation involved in mitotic DNA replication; down-regulation of DNA replication initiation involved in mitotic cell cycle DNA replication; down-regulation of DNA replication initiation involved in mitotic DNA replication; downregulation of DNA replication initiation involved in mitotic cell cycle DNA replication; downregulation of DNA replication initiation involved in mitotic DNA replication
Parent terms: is a negative regulation of DNA-templated DNA replication initiation; is a negative regulation of mitotic cell cycle DNA replication; is a regulation of mitotic DNA replication initiation
Regulates: negatively regulates mitotic DNA replication initiation
Aspect: biological process
Evidence codes: IEA electronic annotation

Genes annotated directly (1):
- GMNN (geminin DNA replication inhibitor): involved in, IEA
